Organism: Canis lupus familiaris
Source: Gene Ontology annotations
Aspect: molecular function
Evidence codes: IEA electronic annotation

Genes annotated directly (1):
- PCK1 (phosphoenolpyruvate carboxykinase 1): enables, IEA

GO term: protein serine kinase activity (using GTP as donor)
Catalysis of the reactions: GTP + L-seryl-[protein] = GDP + H+ + O-phospho-L-seryl-[protein].
Identifier: GO:0106264
Parent terms: is a protein kinase activity
